Organism: Homo sapiens
Source: Enrichr library Rummagene transcription factors
Set type: gene sets mined from supplementary tables of open-access papers
Resource: https://rummagene.com/

Genes (81):
CCL13, IL18, CD70, S100A8, A1BG, CXCL10, C4B_2, CCR5, C4B, RNASE2, LEP, PGLYRP1, VDAC3, FGG, CCL5, PRG2, IL17A, CPNE3, STOM, H2BC13, SQOR, CCL4L2, CCL11, CCL4, TNF,
CP, CCL1, IL4, LCN2, C4A, LCP1, TF, BST1, ANXA7, CTSG, S100A9, C3, LTF, APOB, CCL4L1, IFNG, IL6, CCL2, ANXA11, ANXA1, FGB, IL7, ORM2, CCL8, IL15,
BPI, HPX, CDHR2, FTH1, IL5, RNASE3, CSF2, IL13, SERPINB10, ANXA3, MAN2B1, MPO, IL1A, A2M, IL33, GCA, ANXA6, ALB, FN1, FTL, PPIA, ITGB2, SERPING1, IL2, TNFSF13B,
NPM1, PADI2, RETN, ORM1, ITGAM, CEACAM21

Set: PMC9400277-40168 2022 1331 MOESM8 ESM.csv--CCD RUNX2
Study: PMC9400277
